CDH4
Homo sapiens, miEAA, miRTarBase mature

microRNAs (11):
- hsa-miR-1-3p
- hsa-miR-1236-3p
- hsa-miR-204-5p
- hsa-miR-211-5p
- hsa-miR-4755-5p
- hsa-miR-5006-3p
- hsa-miR-570-3p
- hsa-miR-623
- hsa-miR-6515-3p
- hsa-miR-6832-3p
- hsa-miR-7111-3p
